Mouth neoplasms
Homo sapiens, miEAA, MNDR precursor

microRNAs (416):
hsa-let-7b, hsa-let-7c, hsa-let-7d, hsa-let-7e, hsa-let-7g, hsa-let-7i, hsa-mir-100, hsa-mir-106a, hsa-mir-106b, hsa-mir-107, hsa-mir-10a, hsa-mir-10b, hsa-mir-1179, hsa-mir-1180, hsa-mir-1181, hsa-mir-1183, hsa-mir-1202, hsa-mir-1207, hsa-mir-122, hsa-mir-1224, hsa-mir-1227, hsa-mir-1228, hsa-mir-1229, hsa-mir-1231, hsa-mir-1234,
hsa-mir-1236, hsa-mir-1245a, hsa-mir-1245b, hsa-mir-1246, hsa-mir-1247, hsa-mir-1249, hsa-mir-1256, hsa-mir-1258, hsa-mir-125a, hsa-mir-125b-1, hsa-mir-125b-2, hsa-mir-126, hsa-mir-1260a, hsa-mir-1266, hsa-mir-127, hsa-mir-1271, hsa-mir-1273c, hsa-mir-1275, hsa-mir-1286, hsa-mir-1287, hsa-mir-1290, hsa-mir-1293, hsa-mir-1296, hsa-mir-1297, hsa-mir-1299,
hsa-mir-1301, hsa-mir-1303, hsa-mir-1305, hsa-mir-130a, hsa-mir-130b, hsa-mir-132, hsa-mir-1322, hsa-mir-1323, hsa-mir-134, hsa-mir-135b, hsa-mir-136, hsa-mir-137, hsa-mir-139, hsa-mir-140, hsa-mir-141, hsa-mir-142, hsa-mir-144, hsa-mir-145, hsa-mir-1469, hsa-mir-146a, hsa-mir-146b, hsa-mir-1471, hsa-mir-147a, hsa-mir-147b, hsa-mir-148a,
hsa-mir-148b, hsa-mir-149, hsa-mir-150, hsa-mir-151a, hsa-mir-151b, hsa-mir-152, hsa-mir-154, hsa-mir-155, hsa-mir-15a, hsa-mir-15b, hsa-mir-17, hsa-mir-181c, hsa-mir-181d, hsa-mir-182, hsa-mir-1827, hsa-mir-183, hsa-mir-185, hsa-mir-186, hsa-mir-187, hsa-mir-188, hsa-mir-18a, hsa-mir-18b, hsa-mir-1909, hsa-mir-190a, hsa-mir-190b,
hsa-mir-191, hsa-mir-1915, hsa-mir-192, hsa-mir-193a, hsa-mir-193b, hsa-mir-195, hsa-mir-196a-1, hsa-mir-196b, hsa-mir-197, hsa-mir-198, hsa-mir-199b, hsa-mir-19a, hsa-mir-200a, hsa-mir-200b, hsa-mir-200c, hsa-mir-202, hsa-mir-203a, hsa-mir-204, hsa-mir-205, hsa-mir-208a, hsa-mir-208b, hsa-mir-20a, hsa-mir-20b, hsa-mir-21, hsa-mir-210,
hsa-mir-211, hsa-mir-2110, hsa-mir-212, hsa-mir-215, hsa-mir-216a, hsa-mir-216b, hsa-mir-217, hsa-mir-22, hsa-mir-221, hsa-mir-222, hsa-mir-223, hsa-mir-224, hsa-mir-2355, hsa-mir-23a, hsa-mir-23b, hsa-mir-25, hsa-mir-26b, hsa-mir-27a, hsa-mir-27b, hsa-mir-28, hsa-mir-2861, hsa-mir-296, hsa-mir-297, hsa-mir-298, hsa-mir-299,
hsa-mir-29a, hsa-mir-29c, hsa-mir-300, hsa-mir-301a, hsa-mir-301b, hsa-mir-302a, hsa-mir-302b, hsa-mir-302c, hsa-mir-302d, hsa-mir-302e, hsa-mir-302f, hsa-mir-30a, hsa-mir-30b, hsa-mir-30d, hsa-mir-30e, hsa-mir-31, hsa-mir-3148, hsa-mir-3151, hsa-mir-3163, hsa-mir-3186, hsa-mir-3196, hsa-mir-32, hsa-mir-320a, hsa-mir-320e, hsa-mir-323a,
hsa-mir-323b, hsa-mir-324, hsa-mir-325, hsa-mir-326, hsa-mir-328, hsa-mir-330, hsa-mir-331, hsa-mir-335, hsa-mir-337, hsa-mir-338, hsa-mir-339, hsa-mir-33a, hsa-mir-33b, hsa-mir-340, hsa-mir-342, hsa-mir-345, hsa-mir-346, hsa-mir-34a, hsa-mir-34c, hsa-mir-361, hsa-mir-362, hsa-mir-363, hsa-mir-365a, hsa-mir-365b, hsa-mir-367,
hsa-mir-369, hsa-mir-370, hsa-mir-371a, hsa-mir-372, hsa-mir-373, hsa-mir-374a, hsa-mir-374b, hsa-mir-375, hsa-mir-376b, hsa-mir-376c, hsa-mir-377, hsa-mir-378a, hsa-mir-378b, hsa-mir-378c, hsa-mir-378e, hsa-mir-378f, hsa-mir-378g, hsa-mir-378h, hsa-mir-378i, hsa-mir-379, hsa-mir-381, hsa-mir-382, hsa-mir-383, hsa-mir-384, hsa-mir-3940,
hsa-mir-409, hsa-mir-410, hsa-mir-411, hsa-mir-421, hsa-mir-422a, hsa-mir-423, hsa-mir-424, hsa-mir-425, hsa-mir-4257, hsa-mir-429, hsa-mir-4306, hsa-mir-431, hsa-mir-432, hsa-mir-433, hsa-mir-448, hsa-mir-449a, hsa-mir-449b, hsa-mir-449c, hsa-mir-450b, hsa-mir-451a, hsa-mir-451b, hsa-mir-452, hsa-mir-454, hsa-mir-455, hsa-mir-483,
hsa-mir-484, hsa-mir-485, hsa-mir-487a, hsa-mir-487b, hsa-mir-488, hsa-mir-489, hsa-mir-490, hsa-mir-491, hsa-mir-492, hsa-mir-493, hsa-mir-494, hsa-mir-495, hsa-mir-497, hsa-mir-498, hsa-mir-499a, hsa-mir-499b, hsa-mir-500a, hsa-mir-500b, hsa-mir-501, hsa-mir-502, hsa-mir-503, hsa-mir-504, hsa-mir-505, hsa-mir-506, hsa-mir-507,
hsa-mir-508, hsa-mir-510, hsa-mir-511, hsa-mir-513b, hsa-mir-513c, hsa-mir-517a, hsa-mir-517c, hsa-mir-518b, hsa-mir-518c, hsa-mir-518e, hsa-mir-518f, hsa-mir-519b, hsa-mir-519c, hsa-mir-519d, hsa-mir-519e, hsa-mir-520a, hsa-mir-520b, hsa-mir-520c, hsa-mir-520d, hsa-mir-520e, hsa-mir-520f, hsa-mir-520g, hsa-mir-520h, hsa-mir-522, hsa-mir-523,
hsa-mir-524, hsa-mir-525, hsa-mir-526b, hsa-mir-527, hsa-mir-532, hsa-mir-539, hsa-mir-542, hsa-mir-544a, hsa-mir-544b, hsa-mir-545, hsa-mir-548b, hsa-mir-548c, hsa-mir-551a, hsa-mir-552, hsa-mir-557, hsa-mir-561, hsa-mir-564, hsa-mir-567, hsa-mir-569, hsa-mir-570, hsa-mir-571, hsa-mir-572, hsa-mir-574, hsa-mir-575, hsa-mir-577,
hsa-mir-582, hsa-mir-583, hsa-mir-584, hsa-mir-589, hsa-mir-590, hsa-mir-591, hsa-mir-592, hsa-mir-593, hsa-mir-595, hsa-mir-596, hsa-mir-598, hsa-mir-599, hsa-mir-600, hsa-mir-601, hsa-mir-602, hsa-mir-603, hsa-mir-605, hsa-mir-608, hsa-mir-610, hsa-mir-611, hsa-mir-612, hsa-mir-614, hsa-mir-615, hsa-mir-616, hsa-mir-617,
hsa-mir-619, hsa-mir-621, hsa-mir-622, hsa-mir-624, hsa-mir-625, hsa-mir-627, hsa-mir-628, hsa-mir-629, hsa-mir-630, hsa-mir-632, hsa-mir-633, hsa-mir-635, hsa-mir-636, hsa-mir-637, hsa-mir-638, hsa-mir-640, hsa-mir-641, hsa-mir-642a, hsa-mir-642b, hsa-mir-646, hsa-mir-647, hsa-mir-648, hsa-mir-650, hsa-mir-652, hsa-mir-654,
hsa-mir-655, hsa-mir-657, hsa-mir-658, hsa-mir-659, hsa-mir-660, hsa-mir-661, hsa-mir-662, hsa-mir-663a, hsa-mir-663b, hsa-mir-668, hsa-mir-671, hsa-mir-675, hsa-mir-7-1, hsa-mir-7-2, hsa-mir-7-3, hsa-mir-708, hsa-mir-711, hsa-mir-718, hsa-mir-744, hsa-mir-758, hsa-mir-760, hsa-mir-765, hsa-mir-766, hsa-mir-767, hsa-mir-769,
hsa-mir-873, hsa-mir-874, hsa-mir-885, hsa-mir-922, hsa-mir-92b, hsa-mir-93, hsa-mir-933, hsa-mir-935, hsa-mir-938, hsa-mir-942, hsa-mir-944, hsa-mir-95, hsa-mir-96, hsa-mir-98, hsa-mir-99a, hsa-mir-99b
